inositol 1,4,5-trisphosphate-gated calcium channel activity
Mus musculus, Gene Ontology annotations

Enables the transmembrane transfer of a calcium ion by a channel that opens when inositol 1,4,5-trisphosphate (IP3) has been bound by the channel complex or one of its constituent parts.

Identifier: GO:0005220
Synonyms: inositol 1,4,5-trisphosphate-sensitive calcium-release channel activity; inositol-1,4,5-trisphosphate receptor activity; InsP3 receptor; IP3 receptor activity
Parent terms: is a intracellularly gated calcium channel activity
Child terms with annotated genes: inositol 1,4,5-trisphosphate receptor activity involved in regulation of postsynaptic cytosolic calcium levels (1)
Aspect: molecular function
Evidence codes: IBA biological aspect of ancestor; IDA direct assay; IEA electronic annotation; IGI genetic interaction; IMP mutant phenotype; ISO sequence orthology; TAS traceable author statement

Genes annotated directly (3):
- Itpr2 (inositol 1,4,5-triphosphate receptor 2): enables, IDA PMID:15632133; IDA PMID:17327232; IMP (has input calcium(2+); has output calcium(2+)) PMID:25329695; IDA PMID:8063813; 3 more
- Itpr3 (inositol 1,4,5-triphosphate receptor 3): enables, IDA PMID:15890645; IDA PMID:17327232; IDA PMID:20813840; IDA PMID:9065779; 3 more
- Itpr1 (inositol 1,4,5-trisphosphate receptor 1): enables, IGI with Anxa7 (part of phospholipase C-activating G protein-coupled acetylcholine receptor signaling pathway; has target start location endoplasmic reticulum; has target end location cytosol) PMID:10570150; IGI with Anxa7 PMID:10570150; IDA PMID:11955285; TAS PMID:1648733; 9 more
